# sensory organ development

Organism: Homo sapiens
Source: Harmonizome dataset GO Biological Process Annotations 2023
Set type: biological process
Association: gene-biological process associations from curated gene annotations
Measurement: association by literature curation

The process whose specific outcome is the progression of sensory organs over time, from its formation to the mature structure. (Gene Ontology, GO_0007423)

Genes (71):
PAX6, ZDHHC16, CHRDL1, SIX3, ASCL2, PAX8, HIPK2, CHD7, SHROOM2, WNT10A, BHLHA15, ASCL1, OLIG3, ATOH7, BHLHE23, SMG9, POLR2D, ADAMTS18, OLIG1, RAB18, ATOH1, MAB21L1, NEUROD6, ECE1, CPAMD8,
TGFB2, MAB21L2, SH3PXD2B, MEIS2, NKX2-6, SIX6, PBX3, MYO7B, GATA3, SCO2, BHLHE22, PBX1, NTF4, MEIS3P1, NEUROG3, PBX2P1, NEUROG2, SALL2, SIPA1L3, MYO7A, AHI1, FOXE3, BMPR1B, RS1, MEIS3P2,
NEUROD2, MAFB, STRA6, MEIS1, SIX4, GDF3, SLC39A5, OLIG2, NEUROD1, ABCB5, PBX4, FOXC1, SOX3, SOX2, ATF6, SMCHD1, HIPK1, BLOC1S3, SMOC1, NEUROG1, FREM2

Link: http://amigo.geneontology.org/amigo/term/GO_0007423
